Organism: Macaca mulatta
Source: Gene Ontology annotations
Aspect: biological process
Evidence codes: IBA biological aspect of ancestor; IEA electronic annotation

Genes annotated directly (1):
- CYP11A1 (cytochrome P450 family 11 subfamily A member 1): involved in, IEA; IBA

Genes annotated directly: involved in, IEA (4):
STAR, CYP11B1, CYP11B2, TSPO

Further genes annotated to more specific terms (2):
- CACNA1H (calcium voltage-gated channel subunit alpha1 H)
- HSD3B1 (hydroxy-delta-5-steroid dehydrogenase, 3 beta- and steroid delta-isomerase 1)

GO term: C21-steroid hormone biosynthetic process
The chemical reactions and pathways resulting in the formation of C21-steroid hormones, steroid compounds containing 21 carbons which function as hormones.
Identifier: GO:0006700
Synonyms: C21-steroid hormone anabolism; C21-steroid hormone biosynthesis; C21-steroid hormone formation; C21-steroid hormone synthesis
Parent terms: is a C21-steroid hormone metabolic process; is a hormone biosynthetic process; is a steroid hormone biosynthetic process
Child terms with annotated genes: progesterone biosynthetic process (1); aldosterone biosynthetic process (3)
